Gene set: Decreased Spleen Weight MP:0004953
Species: Mus musculus
Database: Enrichr library MGI Mammalian Phenotype Level 4 2024
Set type: genes associated with a phenotype
Resource: http://www.informatics.jax.org/

Genes (100):
Abhd13, Adh5, Afdn, Agtpbp1, Aif1, Akap13, Asxl1, Atp7a, Bag3, Bcl2, Blnk, Bmal1, Braf, Camk4, Cideb, Clstn3, Col10a1, Coro1a, Csf1, Ctss, Cul4a, Cxcr2, Cxcr4, Cyp1a1, Dedd,
Drd2, Eef1a2, Efemp1, Eif4g1, Elmod1, Epor, Ercc5, Ets1, Fastkd2, Fbxl3, Ghr, Gpc3, Grb14, Gstk1, Gstz1, GULOP, Hoxa9, Ighm, Il7, Itga11, Jak3, Kat6a, Kcnma1, Klhl6, Lep,
Lepr, Lig4, Lyn, Pcm1, Mdm2, Atr, Msi2, Mst1r, Psap, Nfkb2, Nkx2-3, Nras, Nsun5, Pard3, Phc1, Pole4, Pou2af1, Prl3d1, Ptp4a2, Pttg1, Pura, Rab39b, Rassf2, Rhobtb3, Rnf10,
Rnf168, Rps27l, Rras2, Scand1, Selenbp1, Slc14a1, Slc25a46, Slc7a7, Snd1, Tbc1d4, Tbc1d8b, Tenm4, Tert, Tm4sf20, Tnfsf13b, Trim50, Trim9, Trp53, Trp73, Usp28, Vgf, Wwox, Zfp521, ZNF160, Zscan10
